Organism: Caenorhabditis elegans
Source: UniBind robust binding sites (part 2 of 2)
Method: ChIP-seq peaks with a well-placed motif match, within 500 bases of a transcription start site

Genes with a site, most supported first, continued:
R151.18, prps-1, ndus-8, psd-1, mir-2214, B0361.13, cwf-19L2, nspg-6, F56C9.8, F08F8.7, eco-1, T20B12.12, alh-12, sap-140, C07H6.9, cls-1, ttr-32, ZK783.t1, ZK783.8, C18H2.7, pcp-1, snu-23, cuc-1, slc-17.3, ran-2,
21ur-11860, let-754, cit-1.1, K12H4.5, K12H4.7, C14B9.t1, C14B9.14, C14B9.t2, C14B9.13, phka-1, mrpl-18, fbxl-1, C02F5.15, tsp-1, C02F5.12, crn-7, F09G8.7, F10E9.13, F10E9.15, mig-10, ZC262.13, unc-116, lap-1, C04D8.3, C04D8.5,
C02D5.4, fip-3, fip-1, F22B7.t1, F22B7.16, B0303.4, hipr-1, sma-2, mtss-1, K02D10.1, prx-19, F44E2.7, F44E2.9, ZK643.9, rpn-6.2, gst-1, sec-16A.1, saeg-2, clip-1, C40H1.7, B0464.6, B0464.9, baf-1, sod-4, vha-14,
ced-7, acox-1.5, F58A4.17, F58A4.19, F58A4.21, F58A4.16, ubc-7, C15H7.10, C07A9.14, vha-1, vha-2, ZK632.4, ZK632.17, cnx-1, ZK632.16, panl-3, ZK632.9, ZK632.12, mrpl-36, gpdh-2, dhhc-4, ZK757.7, cyld-1, F40F12.9, F40F12.11,
ttr-2, C05B5.5, rgs-1, C05B5.13, T16G12.1, ekl-6, ZK1128.10, K08E5.7, nac-3, K08E5.10, K08E5.11, chc-1, T07A5.8, ttr-15, spp-1, umps-1, C38H2.4, ymel-1, taf-11.3, urm-1, acdh-11, Y39A1A.t1, Y39A1A.29, swt-4, Y39A1A.10,
Y39A1A.28, ran-1, dkc-1, K01G5.11, K01G5.12, klp-7, K11D9.7, pde-12, col-93, col-94, gda-1, rsa-2, sls-2.14, sls-2.15, fbxa-128, Y47D3A.1, pola-1, obr-1, teg-1, mcm-10, T28D6.t2, tba-7, T28D6.10, T28D6.13, T28D6.15,
bed-2, Y66D12A.24, Y66D12A.13, Y41C4A.17, Y41C4A.32, Y41C4A.12, Y41C4A.25, Y41C4A.24, immp-1, C24H11.2, C24H11.t1, C24H11.13, mif-1, Y56A3A.6, Y56A3A.37, Y56A3A.38, npp-16, ndab-1, ccf-1, trap-4, mir-86, Y56A3A.33, gex-4, gphr-1, grl-15,
fbxa-89, pqn-92, zip-12, Y75B8A.63, pph-4.1, Y75B8A.31, Y49E10.t1, Y49E10.32, tat-1, scav-3, Y111B2A.25, Y111B2A.12, Y37D8A.4, rbm-7, bckd-1A, ZK1010.8, F14F7.t1, F14F7.6, cyp-13A12, gly-5, F56A8.3, cpf-2, F11F1.1, ant-1.1, shpk-1,
aqp-11, sid-2, W06F12.5, W06F12.8, dbn-1, rml-1, cyk-4, pdr-1, scl-23, daf-1, F29C4.t1, F29C4.12, pqbp-1.1, mir-269, sma-10, grl-26, K02D7.t1, K02D7.8, pxmp-4, spl-1, kgb-1, Y66H1A.5, Y66H1A.9, hum-8, F56A11.12,
F56A11.5, gex-2, C18H7.7, C18H7.11, C05G6.t1, C18H7.16, K11H12.3, K11H12.4, K11H12.10, F41A4.t1, F41A4.3, Y55F3BR.11, mak-2, znf-782, W09G12.7, tag-244, C34H4.2, hpo-6, nhr-87, nhr-146, rps-28, rpi-2, ccm-2, egl-4, R05C11.5,
prmt-6, trap-3, Y38F2AR.16, Y38F2AR.17, Y38F2AR.12, smf-3, Y94H6A.5, Y54G2A.52, Y54G2A.7, Y54G2A.74, nprt-1, Y54G2A.58, dib-1, Y54G2A.68, Y54G2A.69, vrp-1, Y54G2A.28, Y54G2A.67, mca-3, Y67D8C.15, mir-58.1, Y67D8A.7, mir-270, T26C12.1, F42A6.6,
vha-19, unc-33, M57.t1, Y37E11C.3, B0212.t1, B0212.7, ltah-1.2, CC8.2, nape-2, 21ur-14903, nape-1, bris-1, clec-67, clec-78, pcn-1, drd-50, mul-1, R07C12.2, R07C12.4, K08D10.10, K08D10.14, 21ur-12331, trpl-2, tald-1, R08C7.11,
R08C7.16, M01H9.3, M01H9.4, M01H9.8, M01H9.9, ZK185.3, siss-1, F28E10.5, F19C7.2, F19C7.4, ubc-9, jmjd-1.2, ogdh-1, timm-17B.1, R11E3.2, nhr-104, 21ur-10967, 21ur-10792, 21ur-10158, 21ur-13380, 21ur-8467, T08B6.2, 21ur-152, Y9C9A.8, 21ur-13008,
fbxa-86, 21ur-13790, 21ur-10346, sls-2.13, 21ur-506, 21ur-13854, 21ur-9076, 21ur-15374, 21ur-9336, pygo-1, ivd-1, C02B10.72, C02B10.3, 21ur-5430, 21ur-4804, 21ur-12303, 21ur-8784, 21ur-7532, soc-2, 21ur-3864, 21ur-9509, nbet-1, Y59E9AL.36, Y4C6B.3, 21ur-13202,
21ur-12610, 21ur-6489, Y4C6B.t2, 21ur-8015, elo-6, F41H10.36, 21ur-9840, 21ur-7222, 21ur-11124, 21ur-11442, 21ur-8162, 21ur-1860, 21ur-3329, 21ur-4713, 21ur-8837, 21ur-9548, linc-50, 21ur-2239, 21ur-9930, 21ur-14200, 21ur-7504, fkh-7, 21ur-3187, 21ur-8481, 21ur-10079,
clec-178, skn-1, 21ur-1247, C55C3.72, C45E5.1, 21ur-7539, 21ur-11197, 21ur-3089, nhr-46, 21ur-8899, 21ur-13379, 21ur-8792, 21ur-11773, 21ur-8869, 21ur-12668, 21ur-3912, 21ur-594, 21ur-9311, 21ur-8307, 21ur-4374, 21ur-8914, 21ur-15652, C06E7.93, 21ur-100, 21ur-10348,
21ur-6160, mcu-1, B0350.t1, 21ur-5229, B0350.73, 21ur-3836, 21ur-664, 21ur-3043, 21ur-184, 21ur-15190, C46G7.1, 21ur-12657, 21ur-4068, 21ur-2480, 21ur-4200, 21ur-12881, 21ur-9606, kcc-2, 21ur-5295, 21ur-13480, 21ur-14025, ugt-20, 21ur-4109, 21ur-11431, 21ur-9826,
21ur-7661, K08B4.7, 21ur-12442, cpi-1, 21ur-14443, 21ur-6515, 21ur-9673, H10D12.2, asp-9, 21ur-4577, 21ur-7199, 21ur-11274, C49A9.1, F58F9.4, F58F9.3, acox-3, aat-4, T13A10.1, Y73B6BL.29, exos-2, 21ur-7980, 21ur-12695, 21ur-13140, Y73B6BL.31, Y73B6BL.27,
21ur-14428, 21ur-12675, Y73B6BL.t1, 21ur-13268, Y73B6BL.283, 21ur-8832, Y73B6BL.282, Y73B6BL.284, 21ur-1534, 21ur-9114, gtnt-2, 21ur-10331, paqr-1, try-3, C43G2.t1, C43G2.30, 21ur-6599, 21ur-6496, C43G2.25, C43G2.26, C43G2.27, lec-11, irld-7, 21ur-14342, 21ur-9193,
sup-36, drh-2, kola-3, 21ur-15484, 21ur-13556, 21ur-11294, C01B10.11, 21ur-12161, 21ur-6875, 21ur-10091, 21ur-15238, cest-4, C17H12.11, 21ur-7761, 21ur-12369, 21ur-6689, 21ur-11363, 21ur-14926, H20E11.3, H20E11.1, 21ur-7170, C05B10.18, tre-2, trxr-1, adah-1,
nhr-105, 21ur-10311, deb-1, 21ur-14731, 21ur-15532, ZC477.15, ZC477.3, rde-8, nas-8, C34D4.4, dbd-13, kcc-1, R13A1.13, R13A1.14, cap-1, elo-3, C06E4.4, C06E4.6, C06E4.3, C06E4.8, F42C5.15, F42C5.9, F42C5.12, ifo-1, Y40C5A.20,
Y40C5A.21, rtw-6, Y40C5A.16, Y40C5A.17, pitr-1, valv-1, B0496.13, B0496.14, F13B6.2, his-61, his-62, his-59, his-60, F55G1.15, R05G6.10, 21ur-10338, pam-1, dif-1, nrde-4, cima-1, C08G9.9, mrpl-1, emc-6, mrps-24, klo-1,
tag-321, tag-322, ric-3, npp-27, rps-2, C49H3.12, C49H3.15, Y42H9B.9, C26B2.15, C26B2.14, C18F3.11, 21ur-14570, Y42H9AR.1, isp-1, islo-1, F42G8.16, clec-51, C07G1.15, C07G1.10, daf-31, nucl-1, K07H8.14, his-31, his-32, nap-1,
eppl-1, 21ur-13958, linc-135, hyl-1, cyp-33E2, 21ur-15295, F42A9.17, cyp-33E3, F42A9.11, C49C8.2, fdr-1, pgm-3, F21D5.3, klp-11, F20C5.11, C33D9.3, exc-5, T28C6.8, linc-97, rad-54.L2, D1046.16, cfim-2, D1046.t1, D1046.6, D1046.11,
C53B4.3, 21ur-13444, C53D6.11, C53D6.6, mppb-1, cpna-3, C01F6.15, 21ur-14054, C01F6.13, 21ur-10184, aly-2, rpb-12, F49C12.12, vha-17, coa-4, T20D3.14, vps-26, pigc-1, C10C5.9, F56D5.6, idh-1, F38E11.9, wrt-3, F38E11.14, F38E11.21,
ugt-21, C33A12.3, smy-2, smy-1, C33A12.19, elt-1, W09C2.13, amph-1, chca-1, F58G6.3, ZK1251.15, ins-7, ZK1251.14, cka-1, nhr-97, mir-5551, mtr-4, mir-4934, K07F5.21, mccc-1, prp-18, 21ur-13999, best-13, dur-1, uba-1,
pyp-1, F44D12.17, F44D12.18, magu-4, 21ur-11264, F44D12.2, ent-7, ipla-7, col-2, ndc-80, 21ur-14295, dhs-12, gst-2, gst-4, copg-1, K04D7.8, K04D7.10, rack-1, K04D7.17, gta-1, gon-4, tkt-1, F01G10.10, daf-14, nspd-7,
Y43C5A.2, 21ur-12335, thk-1, rad-51, sir-2.1, mpz-5, R10H10.3, F13B12.2, efn-2, R09H10.7, R102.6, ugt-54, 21ur-14343, hars-1, T11G6.2, F13E9.13, pyk-2, dnc-1, lsm-7, F13H10.3, F13H10.8, F13H10.10, F13H10.11, atg-7, bcc-1,
M7.14, spo-11, pfd-1, F01G4.6, C08F8.13, prx-14, R07H5.13, R07H5.14, gtl-1, F54D1.17, dnj-1, B0035.15, B0035.19, B0035.13, mbf-1, nse-4, mep-1, M04B2.10, M04B2.11, M04B2.12, M04B2.13, srgp-1, lys-4, dpy-20, magi-1,
mir-8207, gem-4, lips-5, F38H4.15, mob-1, trpa-1, mir-124, C29E6.8, C29E6.13, C29E6.14, VZK822L.2, fat-6, ZK822.10, ZK822.8, ZK822.t1, gdh-1, ZK617.t1, ZK617.10, ZK617.14, T12G3.2, T12G3.9, K08E4.3, K08E4.12, lex-1, mig-32,
F11A10.6, F35G2.20, mlt-3, rpl-34, ppm-1.H, 21ur-13227, F19B6.1, spe-45, ugt-65, ZK795.2, ZK795.3, eak-7, pgp-1, C27D8.2, rbd-1, T23F6.3, pin-2, ZK896.5, 21ur-13253, ZK896.4, ZK896.3, K08D8.6, K08D8.7, K08D8.5, C32H11.4,
dod-24, dod-22, mbug-1, dod-17, K10D11.2, K10D11.3, K10D11.6, K10D11.5, scl-2, C39E9.17, C39E9.8, prcc-1, C39E9.12, dli-1, exos-4.1, tin-9.2, best-1, B0564.2, ttr-45, Y67H2A.2, micu-1, mdt-9, Y62E10A.20, Y62E10A.23, afmd-2,
ugt-22, 21ur-2202, 21ur-8299, 21ur-15276, 21ur-168, 21ur-7831, 21ur-6736, 21ur-763, tlp-1, 21ur-14590, 21ur-3629, 21ur-1379, ent-4, 21ur-3242, 21ur-1610, 21ur-4072, 21ur-5733, 21ur-10431, 21ur-15083, 21ur-10283, 21ur-1127, 21ur-3098, 21ur-11147, 21ur-11384, 21ur-5266,
21ur-1393, 21ur-3268, 21ur-5615, 21ur-15509, Y37A1B.t1, Y37A1B.334, Y37A1B.332, Y37A1B.337, 21ur-12032, 21ur-9094, 21ur-6005, noah-2, 21ur-4846, 21ur-1346, 21ur-2167, 21ur-5419, 21ur-4611, F52B11.5, 21ur-3528, 21ur-3402, 21ur-11168, 21ur-5750, nkcc-1, 21ur-5281, 21ur-5372,
21ur-6161, 21ur-12746, H12I19.115, F02H6.t1, 21ur-2298, 21ur-3160, 21ur-10649, 21ur-5470, F02H6.72, 21ur-15088, 21ur-8701, 21ur-8263, Y67A10A.14, 21ur-7591, 21ur-10179, 21ur-9650, 21ur-140, 21ur-5356, 21ur-2063, 21ur-15466, 21ur-14276, 21ur-6459, 21ur-6255, 21ur-1984, 21ur-12080,
21ur-13889, F55B11.4, 21ur-3224, 21ur-5180, 21ur-12888, 21ur-9868, 21ur-11028, 21ur-916, 21ur-14429, 21ur-7402, 21ur-5258, 21ur-4100, 21ur-10364, 21ur-7680, 21ur-7490, 21ur-7516, 21ur-11848, 21ur-1301, 21ur-4875, 21ur-6912, 21ur-13795, 21ur-7876, 21ur-14454, 21ur-8953, 21ur-4648,
21ur-14464, 21ur-9248, 21ur-14564, 21ur-5485, 21ur-13034, 21ur-2148, 21ur-2040, 21ur-13539, 21ur-5590, 21ur-8524, 21ur-8761, 21ur-5333, 21ur-4285, 21ur-7665, 21ur-6852, 21ur-8444, Y57G11B.t1, 21ur-5344, 21ur-865, 21ur-12748, 21ur-84, 21ur-4012, 21ur-3018, 21ur-11808, 21ur-12560,
21ur-6423, 21ur-12799, 21ur-7463, 21ur-3741, 21ur-3359, 21ur-6081, 21ur-11572, F13G11.t1, 21ur-1880, 21ur-15674, 21ur-14944, 21ur-10270, 21ur-11392, 21ur-5888, F13G11.145, 21ur-5138, melo-1, 21ur-2302, 21ur-3290, 21ur-3747, 21ur-6509, 21ur-8959, 21ur-13363, 21ur-7247, 21ur-1506,
21ur-15701, 21ur-8564, 21ur-9115, 21ur-8859, 21ur-8450, 21ur-6544, eps-8, 21ur-2321, 21ur-550, 21ur-8718, 21ur-6261, 21ur-4511, 21ur-25, 21ur-4397, 21ur-12037, 21ur-5591, 21ur-13030, 21ur-7384, 21ur-12914, sup-24, Y73F8A.1165, 21ur-3147, 21ur-14511, 21ur-9475, 21ur-4781,
21ur-15040, 21ur-14436, 21ur-7689, 21ur-4971, 21ur-4020, 21ur-2135, 21ur-1655, 21ur-4564, 21ur-12911, 21ur-11083, 21ur-6860, 21ur-10411, 21ur-1387, 21ur-7288, 21ur-12537, 21ur-12422, 21ur-5661, 21ur-7379, 21ur-4203, 21ur-4901, 21ur-271, 21ur-15434, 21ur-10970, Y73F8A.1160, Y73F8A.1162,
fdx-2, 21ur-4785, 21ur-3785, 21ur-8973, 21ur-10638, 21ur-8271, 21ur-9245, 21ur-4222, 21ur-7610, srg-19, Y105C5A.13, 21ur-3993, 21ur-11531, 21ur-11265, 21ur-8090, 21ur-8447, 21ur-14930, Y105C5A.15, 21ur-13151, 21ur-8264, 21ur-4510, 21ur-4223, 21ur-5765, 21ur-11299, 21ur-11922,
Y105C5A.24, 21ur-12894, 21ur-6796, 21ur-8073, 21ur-6263, Y105C5B.t4, Y105C5B.1415, 21ur-792, 21ur-4838, 21ur-15142, 21ur-6184, Y105C5B.19, 21ur-8660, 21ur-6651, 21ur-915, 21ur-1036, 21ur-5639, Y105C5B.1419, 21ur-1368, 21ur-201, 21ur-670, 21ur-4701, 21ur-8652, 21ur-9912, 21ur-12378,
21ur-6144, 21ur-11366, gln-3, 21ur-2369, 21ur-3369, 21ur-189, 21ur-4440, 21ur-4102, 21ur-2485, 21ur-10901, 21ur-14482, spig-12, Y7A9D.t3, 21ur-3939, 21ur-5331, 21ur-9329, 21ur-15176, Y7A9D.66, Y65A5A.1, Y65A5A.t2, Y65A5A.25, Y51H4A.20, Y51H4A.t3, Y51H4A.25, Y51H4A.24,
21ur-11948, rom-4, Y116A8C.29, 21ur-3658, 21ur-3097, 21ur-6650, 21ur-7280, 21ur-3826, mfsd-8.1, 21ur-3303, 21ur-9371, 21ur-8203, 21ur-8851, atgp-1, kola-5, T02D1.8, F11E6.11, elo-2, epic-1, F11E6.21, B0348.2, W03F9.1, W03F9.4, arid-1, lec-12,
DC2.5, atg-9, Y39D8B.5, irg-8, dod-20, M02H5.8, nhr-123, nhr-98, nhr-203, nhr-202, nhr-201, nhr-99, nhr-55, nhr-130, nhr-131, nhr-58, nhr-132, nhr-90, nhr-83, srx-21, fbxa-72, F31F4.1, fmo-5, trm-2A, R09A1.3,
cpr-5, cmd-1, T21H3.1, F25A2.1, mir-8194, tank-1, F52F10.7, F52F10.9, F16B4.4, nhr-178, nhr-177, nhr-117, nhr-256, ZK697.16, dhs-13, hsp-16.2, hsp-16.41, Y32G9B.1, gtnt-42, comt-4, Y40B10A.10, comt-3, ckb-4, nhr-13, nhr-133,
nhr-184, nhr-134, cyp-33C4, cyp-33C5, nhr-182, nhr-59, nhr-228, nhr-225, nhr-115, 21ur-7342, Y19D10B.1, Y45G12C.1, acr-17, F53E10.1, W02G9.t2, W02G9.7, C24B9.3, dhs-14, srj-49, Y73C8B.2, arrd-18, arrd-20, arrd-22, gst-33, ugt-64,
irg-1, srh-191, T22F3.2, T22F3.t2, T22F3.t3, F59B1.8, R08E5.1, rips-1, R08F11.1, cyp-33C8, R08F11.4, H10D18.1, H10D18.6, ugt-32, btb-21, C17E7.13, cyp-35A5, B0213.23, cyp-34A9, nlp-31, nlp-27, irg-2, C49G7.10, Y45G5AM.3, rft-1,
exc-15, unc-62, sut-2, pmt-2, F39G3.3, ugt-61, elt-7, hsp-6, C37H5.5, C37H5.15, C37H5.16, abhd-5.2, abhd-5.1, C37H5.13, ugt-13, H23N18.6, srr-8, srr-4, cpt-4, Y58A7A.3, Y58A7A.5, Y58A7A.8, sid-1, C03A7.13, Y49G5B.1,
cest-32, C35A11.2, C35A11.7, C35A11.4, rhr-1, acl-6, hpo-15, hir-1, C24G6.11, CD4.18, CD4.19, C14C11.4, hex-2, C14C11.7, F25B4.7, F25B4.13, F25B4.14, gcst-1, pgph-3, mir-253, F44E7.5, F44E7.13, F44E7.15, ZC250.4, ZC250.9,
atf-8, F17A9.7, F17A9.4, W06H8.2, rme-1, K08B12.10, K08B12.11, K08B12.9, cest-24, T28C12.t1, F13H6.15, F13H6.19, F13H6.6, F13H6.22, bcl-11, F13H6.9, bcf-1, F57F4.5, F57F4.8, atp-4, hpo-19, acl-8, ZK40.3, ZK40.4, ZK40.5,
ZK40.7, W01A11.1, ubh-1, mdh-1, K04A8.16, K04A8.17, K04A8.14, K04A8.20, twk-10, K04A8.t2, EGAP9.3, cpr-4, 21ur-14330, F44C4.10, mir-70, pmp-5, cest-34, W02F12.4, ZC404.17, T15B7.10, hpo-8, K11C4.2, K11C4.10, ptr-15, nhr-107,
npa-1, nssp-53, nhr-135, gei-6, krr-1, cyp-35A2, srp-6, fbxa-105, R13D7.5, F18E3.11, F18E3.13, ets-6, C50E3.5, F19F10.11, clec-214, folt-3, clec-45, clec-46, cyp-33A1, nhr-94, nhr-152, clic-1, hint-3, C26F1.1, ZK742.3,
lbp-4, txt-5, C37C3.10, F26D11.15, sptl-2, srp-8, F20D6.11, cri-2, cest-17, timp-1, K07C11.8, air-1, cogc-6, C16D9.t2, C16D9.12, rol-3, asp-11, hsp-17, bus-6, lmd-3, ZK994.7, F45F2.10, his-5, his-6, tag-196,
F41E6.5, smk-1, fip-4, atg-18, F28A12.5, F28A12.9, ZC190.11, ZC190.16, cln-3.3, ZC190.13, ZC196.4, B0507.3, B0507.2, magu-2, gck-1, T19A5.13, T19A5.12, ttc-17, nhr-195, nhr-143, T27E4.7, T27E4.13, F21C10.9, spl-2, col-144,
gad-3, ptr-1, C24B5.8, asp-2, T18H9.9, F07C3.9, kvs-3, F44A2.t1, F44A2.10, acl-14, ttr-49, E02C12.8, F36D4.11, H24G06.2, K06A4.7, haao-1, eif-2Bdelta, nstp-10, F25B3.5, rtfo-1, K09G1.1, col-147, T06E4.17, cyp-29A4, T06E4.16,
sulp-8, ZK287.9, rbx-1, ztf-9, ZK287.11, tag-120, aqp-4, sta-2, F58E6.17, hrg-3, sru-40, C27H6.5, rmd-2, K08H10.13, T06E8.2, F57A8.9, nhr-12, C51E3.10, chpf-1, daf-36, C12D8.25, rop-1, nhr-232, lys-1, linc-38,
lys-2, B0024.4, gna-1, srdf-3, K07C5.13, ceeh-2, Y32F6A.4, Y32F6A.7, pap-1, egl-9, crp-1, Y32F6B.7, Y32F6B.9, xpo-7, hda-11, F25D1.10, F25D1.11, F25D1.5, F32G8.11, cat-4, T21C9.6, ttr-23, H27A22.1, T21C9.17, F29F11.17,
F29F11.8, F29F11.15, F29F11.21, T28B11.4, T28B11.17, T28B11.18, T28B11.9, T28B11.5, T28B11.1, F28H7.3, D1054.5, plrg-1, saeg-1, 21ur-12286, spp-16, F58B4.5, F17C11.12, F17C11.11, F17C11.16, vps-36, 21ur-13802, 21ur-14649, eef-1G, ctf-4, C13G3.9,
C13G3.10, C13G3.11, pak-2, C45B11.9, dhs-18, T04C12.11, T04C12.31, T04C12.8, T04C12.15, T04C12.21, T04C12.14, act-1, T04C12.16, T04C12.25, T04C12.27, mboa-2, K10D6.4, K10D6.15, cyp-29A2, T19B10.2, pqn-70, cln-3.1, C03E10.8, C03E10.9, T03F7.7,
cnb-1, F55C10.8, K03B8.t1, 21ur-12485, K03B8.18, C55A6.18, ttll-5, F38B7.2, nhr-101, pms-2, dhs-20, piit-1, sas-5, F35B12.11, F35B12.10, F35B12.12, F46F3.14, F46F3.18, mfsd-8.2, tre-3, T04F3.1, T04F3.6, T04F3.11, F55A11.4, D2023.1,
D2023.12, D2023.4, R13H4.11, R13H4.13, K12G11.14, adh-1, K12G11.7, K12G11.8, R31.7, F58H1.3, gcy-33, F57F5.t1, F57F5.7, add-2, anr-15, pkc-1, F10C2.10, mir-87, F10C2.11, gtnt-38, nhr-206, nhr-208, nhr-207, nhr-154, spin-1,
C13C4.9, C13C4.10, dpy-30, ZK863.11, vab-8, F23H12.3, cdr-2, C54D10.13, pals-39, 21ur-14715, W04D2.8, W04D2.7, W04D2.14, F45D3.12, lin-25, ccch-3, hrg-7, C15C8.7, papl-1, scc-3, abcf-1, ZC455.t1, ZC455.14, ugt-5, ugt-16,
C44H9.6, nid-1, lipl-1, T16G1.7, T16G1.5, T16G1.18, try-10, W07G4.t1, W07G4.10, clec-41, him-17, col-159, col-160, C34D1.14, ceh-79, nhr-168, somi-1, F53F1.3, F53F1.14, F53F1.6, Y2H9A.4, T10G3.3, ttr-44, frpr-5, bir-2,
nuaf-1, C50B8.4, C50B8.6, C50B8.5, F53F4.22, F53F4.24, H37A05.6, letm-1, tag-65, ccz-1, F35E12.4, F35E12.9, F35E12.10, cld-9, F20G2.9, F20G2.2, nas-24, F53C11.1, decr-1.1, sel-10, lbp-7, cyp-35C1, stdh-1, R10D12.6, mtl-2,
T08G5.1, par-1, AH10.10, 21ur-15491, cest-1.2, atfs-1, K02E11.13, F14D7.6, mir-48, nxf-1, C15H11.11, dhs-22, fntb-1, dlat-1, clec-57, F08H9.11, F08H9.13, clec-56, R02D5.3, R02D5.16, R02D5.17, R02D5.21, R02D5.22, R02D5.12, R02D5.20,
R02D5.9, ril-1, C53A5.18, R11H6.2, C54G10.1, fbxa-147, haf-7, mpst-3, T01C3.11, T01C3.13, cng-1, F14H8.8, fbxa-82, C25D7.5, fbxa-84, Y75B12B.11, Y75B12B.12, plc-2, srw-14, nhr-291, R08H2.8, T26H5.8, T26H5.9, linc-123, nhr-151,
C06B8.13, C06B8.14, C06B8.t3, C06B8.15, lgc-31, F21A3.t2, F21A3.10, F21A3.11, F28F8.t3, F28F8.12, linc-108, lsm-5, F28F8.9, F28F8.7, T06C12.16, str-60, F35E8.1, F35E8.2, gst-38, cdr-1, T10C6.6, his-3, his-4, T10C6.19, linc-61,
T10C6.15, srj-29, F14H3.12, F22B8.7, cth-1, skr-3, fbxa-87, clc-11, fbxa-88, F10A3.4, K05D4.11, gst-22, cyp-37B1, oac-18, oac-5, oac-7, pptr-1, gst-44, F13A7.11, F36D3.1, srr-3, Y32B12B.2, cpl-1, 21ur-15242, Y70C5A.3,
oac-53, mltn-11, W06G6.16, fbxa-127, clec-26, clec-36, clec-240, clc-12, clc-13, F49H6.16, fbxa-180, F31E9.3, fbxa-188, fbxa-189, Y20C6A.1, clc-21, fbxa-136, C06H5.6, fbxa-156, fbxa-157, C14A6.3, C14A6.16, R10E8.8, R10E8.6, B0462.1,
C08E8.12, C08E8.15, C08E8.4, ZK228.3, ZK228.t1, hmit-1.1, Y69H2.9, Y17D7B.7, Y17D7B.2, nhr-170, ncs-5, nhr-65, hrg-10, Y39B6A.21, Y39B6A.5, Y39B6A.1, srr-2, C43D7.7, C25F9.6, C25F9.10, C25F9.5, C25F9.4, C25F9.9, C25F9.15, C25F9.14,
M04C3.1, M04C3.5, Y43F8B.24, Y43F8B.23, Y43F8C.t8, Y43F8C.22, Y43F8C.13, ani-3, clec-49, clec-50, Y60A3A.24, Y113G7A.13, swsn-1, cdkr-3, prmt-1, dct-16, srh-166, Y38H6C.24, Y38H6C.16, F53F8.5, F53F8.6, ipla-3, dnj-25, pha-4, F38A6.6,
F38A6.7, tpan-1, Y44A6D.3, num-1, acs-12, ife-2, ZK1193.6, ZK1193.7, ZK1193.9, ZK1193.10, F52D1.2, B0310.7, B0310.9, B0310.10, B0310.12, F57C12.2, F57C12.6, ifc-2, rund-1, T19D7.6, sli-1, ile-2, trap-2, F25E2.3, 21ur-14970,
ifd-2, daf-3, lgl-1, F56F10.1, ZC13.1, sel-12, tbc-11, pifk-1B, vps-45, 21ur-15445, F49E7.t3, K03E6.8, lmp-2, tsp-9, C52B11.5, H42K12.3, C52B11.6, C52B11.7, F19G12.4, F19G12.8, F19G12.14, W05H7.1, dhs-25, D1005.10, tts-1,
F09E10.10, F09E10.14, kola-1, T26C11.3, ceh-39, T26C11.10, T26C11.t1, Y59E1B.t2, Y59E1B.5, igcm-4, Y102A11A.14, Y102A11A.16, lsy-2, T24C12.3, T14F9.11, peb-1, T14F9.16, T14F9.20, T14F9.t1, T14F9.13, T14F9.2, T01B6.7, T24D8.11, mir-74, T24D8.16,
mir-75, dhhc-9, trpp-12, C43H6.12, K02E10.4, K02E10.6, rabr-1, F52H2.3, aat-3, F52H2.9, F52H2.12, H01M10.1, immt-1, T14G11.6, igcm-3, C14A11.2, C14A11.5, C14A11.9, mir-264, linc-56, ntfc-1, F53B3.5, F52B10.11, F52B10.14, F52B10.16,
Y71H10A.3, Y71H10A.4, Y41G9A.5, Y41G9A.10, aqp-7, cnnm-3, sec-3, ztf-13, C15C7.10, gcc-1, C15C7.12, hrg-11.2, F40F4.7, F11D5.7, F11D5.1, ZK816.3, ZK816.8, ZK816.9, dhs-27, ZK377.13, glt-1, sox-4, rgs-7, ckc-1, cgr-1,
C18B2.5, C18B2.8, sax-1, R11G1.2, C02F12.t1, C01C4.5, aex-4, F47B7.2, pmpl-1, F47B7.11, fkh-9, K03C7.11, K03C7.6, K03C7.8, ttr-48, F47F2.1, F47F2.9, F47F2.10, T19D2.10, T19D2.5, T19D2.7, linc-112, hrg-1, R02E12.9, mop-25.1,
F09F9.1, F48D6.5, F48D6.6, taf-11.1, C52B9.4, coel-1, C52B9.16, C52B9.15, cest-26, F15A8.11, F15A8.12, aps-2, atg-16.1, dgk-2, F46H6.7, F46H6.12, spr-3, tmyb-1, pdi-2, C07A12.19, amt-4, T13H2.7, T13H2.9, pqn-65, T13H2.6,
T13H2.8, C46C11.5, mfsd-12, K02G10.9, K02G10.14, dhhc-10, lon-2, F43C9.t1, F43C9.5, R08E3.9, R08E3.11, R08E3.12, R08E3.3, F39C12.1, F39C12.5, F39C12.6, T07F12.6, K05B2.2, K05B2.9, mct-4, M03F4.6, M03F4.12, M03F4.13, sek-3, ZC449.t1,
ZC449.10, C24H10.2, cal-5, H28G03.2, H28G03.8, mtm-5, Y34B4A.7, nspg-14, Y34B4A.13, Y34B4A.12, hst-6, rga-8, Y34B4A.15, Y34B4A.2, ags-3, ift-81, F32A6.8, F32A6.t1, F32A6.12, C26B9.5, C26B9.3, C26B9.9, syx-3, pfn-2, F35C8.5,
sek-4, C03F11.2, C03F11.7, C03F11.t1, C25F6.6, C25F6.t4, C25F6.23, dpyd-1, C25F6.18, C25F6.t1, C25F6.t2, C25F6.t3, mboa-3, C54G7.16, soc-3, F14D12.10, F14D12.11, argn-1, T22B7.14, T22B7.16, T22B7.22, egl-13, set-20, W01C8.5, W01C8.13,
E03E2.t1, cyp-43A1, sym-3, gakh-1, F13D11.4, atat-2, acs-17, R07E4.3, R07E4.5, C45B2.18, gln-1, C15H9.4, C34H3.16, T25B2.2, C14F11.11, C14F11.20, got-2.2, C14F11.15, C14F11.30, lro-1, col-166, T07H6.t1, T07H6.t2, T10E10.11, col-168,
21ur-12998, C03B1.5, sup-7, C03B1.16, asp-14, fah-1, pept-1, K04E7.4, C15B12.2, C15B12.1, F22A3.16, ets-4, ilys-5, T28B4.t1, T28B4.14, cpr-6, C56E10.3, nhr-173, C56E10.6, F38B6.4, K11G12.6, R03E9.8, abts-4, H22K11.8, M03A8.3,
atg-2, M03A8.6, dhs-28, asg-2, glr-6, C53B7.8, F41C6.7, F14B8.t1, F14B8.13, otpl-3, F14B8.5, clec-86, pgp-10, C54D1.10, C54D1.11, lron-7, spp-3, spp-2, spp-6, spp-4, ttr-59, C07D8.6, C10A4.10, C10A4.13, linc-67,
coh-1, K08A8.4, K08A8.8, gly-12, F48E3.11, F46C8.8, F46C8.12, F46C8.20, PDB1.1, sto-1, apy-1, adt-2, F08C6.8, F08C6.12, F27D9.13, F27D9.7, unc-18, spp-14, K09F5.9, ZK154.t2, ZK154.t5, ZK154.5, ZK154.8, gpx-7, 21ur-13424,
sdpn-1, C18A11.3, K07E3.4, C02B8.6, F22F1.t8, F22F1.t9, F22F1.7, F22F1.8, F22F1.t2, F22F1.t3, F22F1.5, hil-3, C17H11.2, cdd-1, M60.4, endu-2, kqt-2, M60.6, sec-16A.2, F40B5.6, F40B5.7, tbc-18, wrk-1, F41D9.12, F08F1.t2,
F08F1.14, F08F1.t1, F08F1.19, tag-123, tth-1, F08F1.3, mec-10, D2021.4, H35N09.t1, H35N09.t2, H35N09.3, H35N09.4, K01A12.t1, K01A12.t2, K01A12.t3, K01A12.t4, K01A12.t5, K01A12.5, K01A12.9, F12D9.t1, F12D9.t5, F12D9.t6, F12D9.13, F12D9.18, F12D9.t2,
K09E2.3, kreg-1, F53A9.6, M02D8.3, chup-1, R04E5.8, ifd-1, rcs-1, C28G1.6, C28G1.11, C48C5.t1, C48C5.t3, C48C5.6, nep-22, F47E1.t1, F47E1.13, F47E1.9, H08J11.4, H08J11.10, ajm-1, C25A11.2, tmbi-4, C35B8.3, gly-13, E01H11.6,
fln-2, C23F12.7, B0272.4, B0272.3, memb-1, gap-2, F49E2.5, C11E4.11, F34H10.t1, F34H10.7, ifp-1, T09B9.4, ipla-2, lec-8, gst-36, R07B1.5, R07B1.18, F21G4.1, phf-34, pssy-1, F19C6.5, cbs-1, ZC373.5, T06H11.t2, T06H11.t3,
T06H11.14, T06H11.17, T06H11.18, oac-14, F09B9.8, F09B9.t1, F09B9.7, F09B9.t2, erd-2.1, C14H10.3, C14H10.6, fipr-21, acl-5, R07E3.1, rme-4, F46F6.6, cdk-11.2, ZC504.9, ZC504.12, git-1, mboa-7, glo-3, F59F5.3, F59F5.10, M79.11,
M79.14, abl-1, M79.15, F13E6.10, T01C1.t1, T01C1.9, T05A10.8, C05A9.3, C05A9.4, dgn-1, nas-10, K09C8.t1, K09C8.11, F59F3.10, del-5, ldb-1, lpr-3, C09F12.6, lpr-6, lpr-5, W04G3.15, lpr-4, W04G3.11, W02H3.1, R08B4.10,
C05C9.10, C05C9.t1, C05C9.t2, C34F6.16, C34F6.11, C34F6.7, idh-2, C03A3.4, C03A3.7, C03A3.8, snrp-40.1, F08G12.3, hizr-1, slo-2, F08B12.4, F46C3.2, F46C3.6, F48C5.4, F48C5.6, T25C12.10, lin-14, T25C12.8, T25C12.9, hpo-34, F29G6.4,
C35C5.10, ftt-2, F52D10.11, F52D10.12, T04F8.8, sfxn-1.5, noca-2, C44C10.11, nspa-9, C40H5.t1, C40H5.13, mir-239.2, F54F7.8, nfya-1, C49F5.9, sams-1, set-6, sma-5, W03G11.t1, pycr-1, C23H4.12, cest-3, srd-44, F17A2.t1, F19H6.t1,
lin-2, F17E5.6, T24D3.2, T18D3.6, cdf-2, atf-6, linc-142, R01H5.t1, R01H5.2, C02B4.6, C02B4.9, C02B4.11, ugt-50, C52G5.2, C52G5.t1, bcat-1, K02A4.8, C05E7.5, C05E7.6, scav-4, F11C1.1, nhr-25, F11C1.12, F11C1.13, F11C1.14,
K03A11.5, F17H10.t1, F17H10.8, F09A5.3, linc-43, mir-55, F09A5.15, asp-4, skr-21, K08H2.10, R04D3.t4, R04D3.14, R04D3.t3, ptr-24, 21ur-14870, linc-34, C29F7.3, F18H3.4, R01E6.19, bra-1, C40C9.t1, C40C9.6, C04A11.8, K11E4.t1, K11E4.11,
K11E4.t2, pix-1, K11E4.t4, K11E4.7, nkb-3, F55F3.9, F55F3.t1, F55F3.8, obr-3, twk-23, F19D8.8, M03B6.4, T21H8.7, T21H8.8, ekl-5, F48F7.6, arrd-24, arrd-27, cytb-5.1, C04C11.16, C04C11.21, C04C11.6, C33G3.6, F28H6.6, F28H6.4,
lgc-25, R03E1.t1, R03E1.t2, R03E1.5, K06G5.8, K06G5.9, ceh-37, K06G5.5, K06G5.10, kola-4, K04C1.3, prx-1, K04G11.8, F23D12.t1, F23D12.t2, M163.13, M163.15, M163.t2, M163.11, M163.14, M163.20, gfi-3, T24C2.5, H01A20.4, C44H4.12,
sym-1, tap-1, bltp-3B, F54E4.17, F54E4.6, F54E4.10, tmem-184, C05G5.1, let-7, C05G5.8, wshc-2, tatn-1, sprr-2, F42D1.t1, T04C10.7, C27C12.1, C27C12.4, mrp-5, F45B8.9, arl-7, slc-25A18.1, ergi-2, H40L08.3, H40L08.4, H40L08.9,
H40L08.2, H40L08.6, H40L08.7, H40L08.8, H40L08.1, flr-4, dhhc-1, T10B10.10, H03A11.9, H03A11.10, H03A11.2, piki-1, C02D4.5, C02D4.15, C02D4.16, Y15E3A.15, F47C8.4, psa-3, F39D8.3, suox-1, zipt-7.2, H13N06.9, H13N06.10, lron-3, ent-2,
K09E9.1, K09E9.12, K09E9.4, K09E9.9, gpn-1, F59D12.10, C03H12.1, ZK678.t1, ZK678.11, ZK678.t2, ZK678.t5, ZK678.t4, Y7A5A.1, Y7A5A.2, Y7A5A.14, F59F4.3, acl-1, B0395.3, F09C8.5, R11.t4, mir-1819, mir-2212, sgk-1, mua-6, W10G6.5,
F52E10.t5, F52E10.7, T01B4.t1, T01B4.7, eat-17, nas-39, cah-3, K08B5.2, K08B5.1, K08B5.t2, K08B5.4, F59C12.t3, F59C12.11, C06G1.t3, C06G1.t4, C06G1.15, C06G1.t2, C06G1.11, C06G1.9, C06G1.13, tag-343, F22H10.3, F22H10.2, T01C8.2, C30E1.8,
cnp-3, rab-6.2, dhs-30, T25G12.1, Y40C7B.4, mfsd-10, fubl-3, tps-1, R106.4, R106.8, H18N23.2, cTel55X.1

Transcription factor: fos-1 (Transcription factor fos-1)
